# TP53 (tumor protein p53) (part 2 of 11)

Organism: Homo sapiens
Source: GTRD 20.06
Method: at least one ChIP-seq meta-cluster of the factor in the promoter, -1000 to +100 bp from the transcription start site

Bound genes, continued:
LINC02757, AC069120.1, IL16, ENSG00000280053, BANP, RN7SKP241, C11orf86, ACTN2, LINC02522, MIR3185, ENSG00000218803, FAM174A, TOLLIP, ENSG00000279565, NUTF2P5, AC020558.1, RBM12B-DT, RBM8A, PSMD8, AURKAIP1, RNF166, ENSG00000229595, LINC01776, ENSG00000180581, MIR181A2HG,
ENSG00000258465, RNA5SP379, LMNB2, ENSG00000279939, PRIMPOL, SNORD16, SMG1, SPRY2, ENSG00000233410, FAM131A, HNRNPH1P2, UNC5B-AS1, ENSG00000257331, RNA5SP265, TRBJ2-2, PRH1, PRNT, ENSG00000270754, ANGPT1, ENSG00000243925, AC009134.1, AL359693.1, NPR3, SART1, ENSG00000262302,
ZNF215, ARHGAP25, ENSG00000226900, RMDN3, A2ML1, NUDT9, ENSG00000250966, ZDHHC17, DPYSL3, CTSC, ARHGAP30, DGAT2L7P, ZNF750, ENSG00000259404, IFTAP, HIST1H3C, ATP4A, GRIN2C, LOC105370489, STT3B, GCHFR, PCDH10, PHLPP2, ENSG00000280132, ACVR1,
SEL1L3, H2AC12, ADK, IBA57, AC005339.1, AL592431.2, IQCN, JUNB, RN7SKP175, PPP2R3C, ENSG00000254271, ZNF662, TMEM131, OGA, PAPSS2, IRGQ, ENSG00000243295, ENSG00000245468, TNP2, LINC00539, ENSG00000226822, CD46, ARHGEF38, ENSG00000264920, AC245060.2,
AP1S2, KBTBD7, RASSF4, ITGA1, AC087388.1, EIF3H, SPATA32, AC009262.1, ENSG00000264217, AC112211.1, CPZ, LINC01780, ENSG00000275348, NAF1, AC007493.2, ENSG00000248491, SNORA14B, AL358790.1, AL133346.1, RN7SL570P, HMGN1P6, ENSG00000230833, ARHGEF7-AS2, EGLN1, ENSG00000256083,
ENSG00000237586, TMT1A, CMPK1P2, AC005383.1, ENSG00000224570, DHX57, ENSG00000250519, KIAA1614-AS1, VIM-AS1, WNT5B, SPRYD3, ENSG00000226954, ZFTA, ENSG00000257763, ZSWIM2, PCDHGA5, CFAP221, NUPR1, LSM5, MIR759, LINC00515, DLEU2, GABRA4, SFRP1, L3MBTL1,
ENSG00000282885, AL450344.3, ENSG00000279422, COL4A1, B3GALT6, EHMT1, MAP2, NSMCE1-DT, ENSG00000260493, SNAI3-AS1, RPS9, TSPOAP1-AS1, MTFR1, ENSG00000264431, CCNYL2, ENSG00000272894, ENSG00000267751, ZNF460-AS1, ENSG00000263934, CLEC20A, ENSG00000279520, AC091979.2, LCOR, ENSG00000227515, LOC100418888,
RNU6-1186P, GLB1L2, ENSG00000278822, ENSG00000250494, CBX4, ENSG00000229530, FAM149DP, UQCR10, ENSG00000260213, STX1A, TRAF3, KLK13, RN7SL107P, LINC00958, BRINP1, COG3, HLA-F-AS1, UBXN11, OGFOD2, ENSG00000255267, ENSG00000234967, LSM2, ENSG00000259500, SLC14A2, PITX1,
U7, IL17RD, LUARIS, H4C6, GPHRA, KRTAP5-7, AC007952.4, EHBP1L1, MIR6083, AC005086.2, RPL23AP92, TMEM274P, ENSG00000236430, AL118558.3, HDDC3, USP27X, ENSG00000263684, CKAP2, PPIH, LZTS2, COLGALT1, AC005740.4, ENSG00000276958, NSMCE1, TMEM109-DT,
AC015674.1, DIO2-AS1, AL158832.1, LDC1P, SKA2, DYNC1LI1, LINC00472, SEC61G-DT, ADPGK-AS1, WAPL, SNX4, ENSG00000275359, RAPGEF2, CREB1, NCR3LG1, FGGY, USP6NL-AS1, ENSG00000254286, AC004803.1, VSTM2A-OT1, ALG8, PAK1IP1, ODAD3, LOC105376805, HOXD8,
ENSG00000273998, AP001267.4, ENSG00000235351, AC098614.1, TRIM59, ENSG00000274446, AC092800.1, ZNF341-AS1, TBX4, BHLHA15, MIR148B, AGPAT5, PHACTR1, AC084819.1, ENSG00000258509, ENSG00000250770, CYP4Z1, RABGGTB, FAM24A, LOC105371279, ENSG00000278708, ERN2, ITPKB, ENSG00000278952, TSTD2,
CUL7, FABP12P1, DMBT1, ESR1, AC034213.1, ENSG00000205105, ENSG00000230061, AL392083.1, INCA1, MT-ND4L, PCYOX1L, PCDHAC1, SLC1A6, IFT74-AS1, AP002856.1, PIGM, PNO1, ENSG00000204709, AC107892.1, TMOD1, ENSG00000234663, ZNF397, BCL10, ENSG00000261496, RPL31P29,
ADAT3, SLX9, PRR16, HOXA4, ENSG00000269646, NR2F2-AS1, ENSG00000236165, ENSG00000231549, GLIS2-AS1, RAD51C, PABIR2, ENSG00000218561, C4orf46, ENSG00000280215, NICOL1, ENSG00000275689, PCSK5, ENSG00000255085, RPL31P32, FAM8A1, RALGAPB, EIF4E2, GSR, LINC02449, CDHR4,
NUP210, AC121757.1, RPL36A-HNRNPH2, MRPL44, FBXL19, ENSG00000249599, ENSG00000240359, RPL26P32, TPBGL, AC093722.1, ENSG00000258999, MADD, FBXL18, ENSG00000279549, ENSG00000283229, ENSG00000261045, ZNF566-AS1, UTP4, SNORA54, ENSG00000235695, CDC50A, AL136309.4, SRSF9, AC013472.2, ILDR1,
HMGN3-AS1, ENSG00000253794, ENSG00000268669, MBTPS1, ENSG00000253217, IGLVIV-53, FZR1, MIR4493, SPACA6, RNU6-1065P, GAPDHP58, DPEP2, PLLP, AL021408.1, RPS13P2, VPS35L, LINC01549, CCT4, CATSPERE, PHRF1, ENSG00000257191, FOXN3-AS1, USP53, OR52A1, MATCAP1,
MIR5588, CEACAMP10, AC008738.6, TRAV13-1, ATP6V0A1, ENSG00000275414, ENSG00000240006, DNAH10, PVRIG, RNASEK-C17orf49, AL512288.1, MAD1L1, PLA2G1B, S100A1, ATP6V1E1, AL663074.1, LOC101928893, ZNF880, ZNF431, SPATA46, DCN, FBLN2, AC136475.8, AL591721.1, SNRNP48,
ANXA3, THEMIS, DDX18, KCNC4-DT, COL1A2, ZC2HC1A, RNF5, ENSG00000219881, RNF208, ZNF207, ZFAND6, LINC02096, ENSG00000283269, LINC02652, ENSG00000218902, RPL23AP55, RALGPS2, RFC4, HLCS-AS1, LOC105371401, ENSG00000260093, AC016526.4, IGLV1-47, GALNT12, MIR4648,
CDH13-AS2, SLC26A3, EDEM1, SLK, SULT6B1, NR2F6, NELFA, ACVR1B, DAPK1, GFY, AL355303.1, AL359232.1, AL157392.3, POLA1, ENSG00000235738, RNU6-942P, BAZ1A, ENSG00000248676, ENSG00000249772, SEC11A, RABEPK, KLHL3, ENSG00000277549, CNOT10, AC005523.1,
ZNF606, MIR6761, TSPAN4, UPP2, FNDC1, AL512380.2, MIR1972-1, PRKCE, ENSG00000213376, ENSG00000200895, EEF1GP4, ENSG00000279573, PIEZO1, ITFG2-AS1, LINC02872, ENSG00000224192, AC011337.1, POGLUT3, FAM120B, TRAPPC11, TNFSF8, NOD2, LDB2, REEP2, ENSG00000278943,
ZNF318, PITPNA, BYSL, ATP1A1-AS1, TET1, ENSG00000257808, ENSG00000254929, IFI16, IQCF4P, AC018529.1, AL691482.3, ENSG00000279429, TIGD3, AP001372.1, THOC2, MIR5192, AL390066.1, RUNDC3B, SBNO1, CRIP1, AL117190.2, CNOT8, ENSG00000225914, PPP1R27, FRMD4B,
ENSG00000279880, BID, ENSG00000270775, ATAT1, NR1I3, LINC01614, MIR551A, NUDT4, ZNF74, AC008280.3, ENSG00000248538, RNU6ATAC29P, RNU6-107P, ENSG00000235811, MIR200A, ENSG00000232873, SLC28A2-AS1, LOC101927708, ELF3, MICAL3, PISD, SERTAD1, UGP2, ENSG00000133808, ENSG00000233203,
ENSG00000233833, ENSG00000270316, ENSG00000228616, RNU6-674P, ADCK1, SLC2A14, RN7SL817P, SNORD48, MIR3977, OCIAD1, AC073651.1, AL139807.1, EYA3, CYTIP, MARCHF9, TAT-AS1, DDERMMAL, AL513122.2, AC093424.1, TTC6, H2BC16P, ENSG00000229345, MIMS1, FGF2, DNM2,
LINC02535, SPATA17-AS1, CCR5, KIAA1549, OPRL1, CBY2, ENSG00000258114, HFM1, ENSG00000230428, NEMP1, E2F4, MMS19, AC067751.1, ATRNL1, ENSG00000202360, IFFO2, MAPK8IP1, ANKRD31, ENSG00000264914, ENSG00000254182, CTSD, FABP6, SLC2A1, MTCYBP11, ENSG00000261130,
SPINK13, ENSG00000280015, MEGF11, CCL5-AS1, IPO7, AC022007.1, TMEM161B-DT, TRPT1, AC010883.1, IL17REL, AP002768.1, TWSG1-DT, AL355490.2, ENSG00000254536, ENSG00000223458, MIR6786, ELOVL3, AC015845.2, ENSG00000279084, MIR5093, SAG, ENSG00000232909, C12orf60, KCTD7, TUBAP12,
WDR3, NACC1, LOC105373411, METTL23, TSPAN8, ENSG00000273340, ENSG00000217495, SNORD55, JAKMIP3, VRK2, NOC2L, ENSG00000250529, RPL23AP5, PPP1R12A, CRTC2, AARSD1, RNA5SP24, HS3ST1, AC114763.2, SACK1H, LOC124900237, ENSG00000235609, HM13-IT1, AC011840.3, HSF2BP,
TPI1P2, ZNF710, MIR4669, VPS13A-AS1, SLC52A3, ACY1, COPZ1, ENSG00000232725, POLR2J2-UPK3BL1, SNORA17B, AL121583.1, RPS21, PKM, SON, AC092120.1, C10orf95, MS4A6E, ENSG00000236908, AC022558.3, ATP6V1B2, EFNB1, AC114956.1, GALNT9, AL135790.1, RNF212B,
ENSG00000247199, LINC02201, AC009495.3, G3BP1, RGS6, ENSG00000246263, SNRPD3, CA11, FAM47C, PREP-AS1, SMIM20, TNFRSF10A-DT, CDHR1, TREH, PXMP4, PTPN13, ENSG00000225741, MIR4645, SLC8B1, ZNF107, ACTR3, NARS2, ENSG00000278330, ENSG00000259953, SGCZ,
SSC5D, MYB, AC106037.2, KRT8P5, SAMD11P1, MIR8053, MIR1587, EMP2, OGDHL, ZBED2, MIR6508, INPP1, SORBS2-AS2, LOC100288123, DVL3, TXNDC9, LRRCC1, KLK4, SH3BP2, GRM4, AC145124.1, CHMP3, SH2D5, ENSG00000279692, MARK2,
NEO1, TRIM62, PLEKHG6, AC104961.1, SPACA6-AS1, MIS18A, AUP1, TRIM47, UBE2L3, PPIL3, HDHD3, TUB-AS1, DRAP1, C20orf203, KCND3, ARF6, HOXC9, CRTAM, ZNF112, AC005899.6, ENSG00000270273, ACTR10, ENSG00000234020, OR8X1P, LOC124902013,
BCDIN3D-AS1, ENSG00000197582, PHOX2A, PRH1-PRR4, AC114730.1, ENSG00000261485, ENSG00000279382, ZNF695, C2orf42, FOXA1, LRP4, ENSG00000217950, HOTAIRM1, SYDE1, RPS4XP14, ENSG00000264187, ZNF717, TDP2, LINC02643, STYK1, AC010503.2, ENSG00000201640, KIF2C, ENSG00000251529, ENSG00000227330,
CADM4, KRT75, ENSG00000229273, NUP54, FGF18, ENSG00000236118, PPP4R1, UCP3, TBC1D20, ENSG00000251802, REM1, LOH12CR2, DIP2A, ENSG00000279176, SOD2, FTO, SCCPDH, LOC101927410, ENSG00000258244, SPHK2, ZNF345, NHEJ1, PELO-AS1, AC090617.3, NTF3,
LOC124904642, RNU6-784P, LOC107985101, URAHP, NPY1R, RNU4-60P, SLC45A4, ENSG00000237298, ETV4, AC069133.1, ENSG00000229585, LINC01132, ENSG00000251015, DUSP13B, AC073530.1, RND2, ENSG00000267332, ENSG00000273571, ENSG00000228340, TCEAL1, RPL14P3, KIF2A, TTC22, ACSL3, NCF4,
ANGPTL2, SPINDOC, PROS1, TRGV5P, TMT1B, ABCA5, AL022334.2, PUS7, RNU7-129P, NDUFAF4, TRIQK, GTF2F2, SUGP2, H1-9P, ENSG00000260892, SLC25A13, MINCR, CSHL1, TPPP3, AC012038.1, LIPC-AS1, UBALD2, C5orf46, PPM1D, MAFF,
HNRNPA3, AL390718.1, RABGAP1L, CFAP184, KRT18P34, LINC00609, UROD, ENSG00000248578, TGS1, AC013480.1, MPZL1, HAPLN3, ENSG00000255073, TM7SF2, ENSG00000151611, OBI1, PSME2, RTL8A, KDM2B, AC026954.3, PFKFB3-AS1, SNORD12, SAXO5, AC026202.3, LINC01745,
SUMO2P16, EEF1AKMT2, ZNF12, RASSF8-AS1, TCEA1, RPH3AL, AC092117.1, ENSG00000279162, ENSG00000213644, CSMD1, MYORG, CCNJ, AK9, RNY1P1, LOC105370969, CCL22, YTHDF1, PRR36, ZNF254, ZNF337-AS1, MIR548AD, ZNF84-DT, AC093915.1, AP000755.1, DNM1L,
RNA5SP436, RNU6-435P, AC009061.1, NFE2L2, AC122707.1, MIR4716, AASS, SND1-IT1, ENSG00000250222, TRAJ20, NBEA, PIM3, ENSG00000224043, ENSG00000233859, GAS6-DT, DMTN, NBPF11, CAPN10-DT, B4GAT1, CYSLTR2, SERF2, DGKG, SNORD113-2, ENSG00000213904, POLK,
ZNF878, ENSG00000226273, GRHL3, CAV2-DT, ENSG00000283528, AL138831.1, ENSG00000203709, LOX, AC106053.1, RNU2-2, ENSG00000201581, ENSG00000283533, DPYS, POU2AF3, ZFP14, PLA2G2D, PNKP, CU104787.1, ENSG00000227537, AC093732.1, LINC02815, ZMYM4-AS1, HASPIN, MIR4462, ENSG00000235013,
LINC-PINT, STAT3, RSAD2, REPIN1-AS1, ENSG00000237493, AC116096.1, SRPK2, EGFLAM-AS5, ENSG00000258658, ENSG00000277427, ENSG00000256664, ENSG00000253067, ISOC2, BMX, ENSG00000232743, RNVU1-19, KLHL25, CNST, LINC01336, TACC2, TREX1, TATDN3, UTS2B, ENSG00000225880, BACH2,
C16orf86, SYNGR4, TULP4, CADM2-AS2, ANKEF1, MFSD2A, ENSG00000280129, ENSG00000283328, ENSG00000250913, CROCC, ALCAM, C12orf74, NEURL2, ENSG00000283587, LOC100420096, ZKSCAN3, NRIP3, RN7SL121P, PPP1R1A, RSL24D1, CHD6, AC021188.1, ENSG00000283352, ZNF713, RAB5IF,
ENSG00000258224, TFPI2, MIR4434, ENSG00000283142, AL352977.2, AC097103.1, ANKRD13D, ZFP90, LOC100130137, AC011374.1, SNORD63, PGAM1, RN7SL474P, ZNF100, MLF1, VPS28, LKAAEAR1, SPATA2L, ENSG00000283440, SOWAHC, GCC2-AS1, AC010503.1, RGS11, MET, IL17RB,
AC022182.1, DDX39B-AS1, RAP2C-AS1, RPUSD4, AC034102.3, SRC, OSER1-DT, CLEC4OP, SLC39A8, MIR450A2, FAM81B, ENSG00000203363, DRC10, KEL, RN7SL156P, SUPT16H, PIGZ, AF181450.1, MIR5691, AL139317.3, MYADM, TCF21, RINT1, LHX1, CD68,
RTL9, ENSG00000235410, AC106744.2, RBM19, POMP, LCT-AS1, ENSG00000235513, ENSG00000254554, CCDC25, ANXA9, ZBTB20-AS1, SCARNA16, ENDOV, ORC3, DPH6, ENSG00000275078, TRIOBP, RYR3, KLHL9, RPS2P37, TTN, ENSG00000249965, LINC01014, L3MBTL4, SESTD1,
ENSG00000224888, AL132655.1, TOMM22, ZNF382, AC005332.4, PTPN11, ATP8B4-AS1, XAGE3, SOBP, AC021242.3, NAPA, H4C1, ENSG00000259425, ASB9, GNAL, G6PC1, GOLGA7B, ENSG00000267188, NDUFA2, SLC12A2, MIR5587, RNF7, ADAMTS16, NAPEPLD, DNASE1L2,
CCL3L3, TMEM123, SH3RF1, ENSG00000180389, LINC02026, LOC442497, TSPAN3, COASY, BOLL, CCDC146, ENSG00000267184, MFSD6L, ENSG00000226747, ENSG00000229666, ENSG00000226580, ELOVL1, KIF1C, SOFU1, VCPIP1, LIX1L, KRTAP3-4P, MIR142HG, PIK3CA, KLRC2, TGFB3,
FAM171A1, LOC158434, PROCA1, ENSG00000236152, AP4E1, UBE2M, MITF, LRRC8B, ENSG00000176933, TSNARE1, SNORD114-13, PPP1R14B, AC124303.1, BNIP3P8, YAE1-DT, ENSG00000225979, RBM25, TBCCD1, GS1-278J22.2, ENSG00000259827, STK35, AP000777.2, NSMAF, NDUFV3, SERHL,
ENSG00000279063, FAM86C1P, CCDC12, AC012366.1, TBC1D21, SH3BGRL2, WDR77, RPS29P6, KRTAP19-3, VWA8-AS1, AL133396.2, ENSG00000225155, ENSG00000226284, ACOT7, ACOT8, TPTE2, AMDHD1, STAT6, ENSG00000234354, PCGF1, ENSG00000244649, ENSG00000224465, SLC19A3, AL133467.2, ENSG00000267312,
CECR2, TMEM71, ENSG00000239523, DPH3, TBX21, PLCB4, XPO6, RGL3, ENSG00000219159, PLA2R1, ADHFE1, NF1, DIRAS3, BCAS1, CLP1, SEC16A, COPS7B, ENSG00000225027, ENSG00000215065, MYL3, COX7CP3, CTU2, BIVM, CTH, SCUBE1-AS1,
NMNAT2, IQCK, PRAC1, CISD1, NIP7, SLC36A1, AC108449.2, SIGIRR, MIR9-1HG, AL450992.1, FBLN5, SARS2, RN7SL842P, DNAAF4, AC128709.1, GRTP1, ENSG00000250247, EIF4A2P5, PIM1, SOX12, HAL, SF3B6, MIR3912, ENSG00000279703, ENSG00000271727,
TSPAN14, SNORD43, MPP7, RERE, SPINK8, SLC17A7, S100A12, DMAC2, DAPL1, ZNF195, QNG1, COX6B1P6, MYO5A, AC008269.2, SNORD36C, CCDC169, MARCHF4, ENSG00000267318, BNIP3P33, SNHG25, CLCC1, GEN1, ACOT2, RPL7AP48, TMEM115,
ENSG00000247317, U2AF1L4, MUC6, CNOT11, AL138963.4, MIR6080, NAGLU, RPS2P11, ANKK1, NUP43, KCTD3, HDAC4-AS1, DDC, AP000255.1, ADAD2, TFAP2C, ENSG00000267750, TYW1B, ENSG00000283515, ENSG00000262728, SLC30A2, ENSG00000263237, BHLHE40, UNC119B, LRPAP1,
ENSG00000236658, RNU6-397P, MIR8071-1, ENSG00000248351, DTX3L, DLAT, MIR301B, CALY, SOX18, SNORD115-42, AC099509.2, AC134682.1, CST3, ANKRD10, ZW10, ADAM19-AS1, LCN8, PINK1-AS, ENSG00000236244, CGA, ENSG00000272721, HSP90B1, ENSG00000206702, NECTIN4, ENSG00000270902,
FMO3, ENSG00000283635, H2BC12, PLCD3, MIR4269, NCK1-DT, AL034349.1, POLR3GL, RFX4, RNA5SP72, PRKCH-AS1, PTAR1, PSRC1, ENSG00000280277, ENSG00000230564, ZSCAN29, AL391988.1, TAB2-AS1, RNU4ATAC6P, PLPP5, AL031674.1, TRIM6, ENSG00000268751, NTAQ1, GUCD1,
APOL2, HAP1, TINAG, MTUS2, AL161729.4, MIR7848, CLN8-AS1, ENSG00000255452, AC147651.3, LOC105376314, PABIR3, AC090922.1, CREG2, ANP32D, MYO9B, ASZ1, GABARAPL1, WNT10B, MYOM3, ENSG00000275674, ENSG00000226396, SENCR, ENSG00000231123, ERBB2, ENSG00000228432,
ENSG00000279875, DIO3OS, ENSG00000229122, MAPKAPK5-AS1, CD3E, LINC01163, ILRUN-AS1, AL356361.2, PMS2P7, RNU6-946P, AL049612.1, POMT2, PCDHGA3, LOC124905173, ACOX3, ENSG00000233810, CATSPERQ, ENSG00000237517, KCNV2, TEX10, GPD2, RAB40A, DSTNP2, VPS13D, MBNL3,
TAF5, RNF146, RHPN1, RPL7AP32, TNF, DNAL4, ANAPC11, MAPK1, SPATA33, RPL12P45, ENSG00000281501, AC097641.2, TTF2, ENSG00000256346, CD33, SSB, HELLS, ZSWIM8-AS1, ATP5F1AP3, DUX4L37, TBC1D10B, HLMR1, ELAVL4, RASAL1, SHD,
AL135818.1, SRSF7, DAB2, SNORD110, EEF1GP3, BEST4, ZNF622, NFATC1, MIR548AC, TAF10, ENSG00000279806, ABCA15P, ENSG00000235129, ENSG00000200304, ARHGAP10, SCAT2, BBOX1-AS1, ENSG00000237453, ANKS6, ZNF621, DNAJC10, PYGM, C2CD4A, PPP1R10, ANKHD1,
NIPSNAP3A, OR2M2, APOBEC3D, ENSG00000244513, P2RY10BP, MIR6722, FDPS, DMGDH, SUGT1P3, MRPL48, PNPLA1, UEVLD, WSB1, ENSG00000230289, MIR532, GDNF, ENSG00000255300, PCMTD2, MTNAP1, AC013394.1, SLC30A10, PDZD8, TSC22D2, MAX, CMTM8,
SLC24A4, TRMT112, ENSG00000269519, ENSG00000280554, U2AF2, ATP2A2, MYL6B-AS1, ALOX5AP, AC007370.1, TRAJ59, ENSG00000246898, ENSG00000279266, RN7SL498P, ACBD4, AL157888.1, ENSG00000226933, AC100871.2, GOLGA8B, BICRA-AS2, KIAA0319, GPR135, AL031587.4, OTP, FGFBP3, FBRSL1,
ENSG00000279447, NPAS1, CSF2RA, PGR, TRGV9, BMI1, PTGER2, AC002480.1, CASC2, CCDC138, ENSG00000213888, TC2N, AC105020.2, KLKP1, RN7SL585P, MT-TC, LOC101927259, ENSG00000258892, AC027243.2, MPO, ENSG00000183586, MIR4664, ENSG00000270477, CYB5R2, REST,
ENSG00000277066, MESP1, ADGRG5, MTHFD2P3, LINC03002, TNFRSF13B, TRAK2, BAD, RNU2-17P, TRAV12-2, ZNF593OS, GLIPR2, RPL14, ARHGAP1, FAM133GP, AMIGO2, ROGDI, KDM6B, ENSG00000254879, AL669970.3, RPL27AP6, CCDC180, RPL31P54, AC093503.2, E4F1,
MYPOP, ENSG00000277269, AC127459.1, ERLIN2, RNA5SP517, INKA2, SH3BP5, DIS3L-AS1, GPR161, RNA5SP493, STC2, VN1R38P, ENSG00000283257, CERS5, SCAND3-AS1, MIR4258, TNFSF15, CLK3, ENSG00000234775, ATG4D, THUMPD2, ENSG00000105889, DCUN1D3, PEX19, CITED1,
ENSG00000279071, ENSG00000270605, RIPOR3-AS1, ENSG00000269811, PPP1R37, MTIF2, ENSG00000276563, CAMKMT, CEP95, ENSG00000230024, C10orf95-AS1, AC006272.1, ERBB4, CDC42SE2, AC026471.1, LOC124902096, ENSG00000237947, ZNF670-ZNF695, TRBV24-1, BICD1-AS1, BCO1, AC005096.1, AC005392.3, TSPEAR, SULT1C4,
ALDH1L1, OTUD1, ITM2B, PSMC1, HOXC10, AC110285.6, ENSG00000258503, ACADL, MUC21, SAMD8, AC009720.1, ENSG00000273189, ENSG00000228512, POFUT1, OR10A2, AL133215.3, HCAR2, ENSG00000266202, MIR369, KCMF1, FAM114A1, RHNO1, ENSG00000232354, PCNX2, LINC01871,
CKMT1B, COL16A1, ENSG00000248725, ENSG00000254275, ENSG00000269859, AFTPH, CYP2C8, SCIRT, AC008883.1, FAH, AFG3L2, LOC105370455, FLVCR1, AC009126.1, INO80D, KRTAP20-3, LMTK3, BEST1, AC025465.1, SPATA4, IGFBP4, ENSG00000260498, ANKRD18FP, YDJC, KBTBD6-DT,
ENSG00000267303, TMCO4, RNY3, RHOG, FBXO11, UBA7, ENSG00000249096, MT1E, ENSG00000279774, TRAJ10, AL354794.1, ENSG00000228261, ENSG00000255921, PASK, POLR1HASP, ENSG00000283304, ZFAND1, SLC6A12, CSNK1D, ENSG00000236514, STEAP4, ZNF786, ENSG00000236818, ALOX5, L3MBTL2,
RNU6-1172P, CIMAP1A, CDC14A, MIR4511, ACSL4, SPCS3, LINC00467, CSNK2A1, SOCS1, TBCC, AL162497.1, CFAP77, TRIM45, ERH, WDR12, MIR25, LINC01397, ZNF892, ENSG00000270469, REV3L, MARCHF7, AC011466.1, AL592402.1, ENSG00000216523, NACAP2,
RNU6-1203P, HLA-C, CD276, NHLRC2, ATP12A, MIR106B, MC3R, ENSG00000229928, OR7C1, CIMAP1B, BORCS5, ITGAE, LINC02395, ENSG00000259452, ORMDL3, SNORD14D, ENPP4, C8orf44, DAXX, RNU4ATAC17P, SPRR1A, RASL11B, BRIX1P1, RPS16P2, SLC5A4-AS1,
SMARCB1, SMPDL3A, AGPAT4-IT1, NRAD1, SEPTIN7P12, CIAO2AP1, XXYLT1, CHRNA1, ENSG00000063587, ENSG00000274064, ENSG00000253125, SORBS2, RRAGA, OVCH1, DLGAP2, ENSG00000279009, AGAP2-AS1, ENSG00000227097, NUP93-DT, ANKRD26P4, DNAJC7, TUBB8P1, ENSG00000232406, ENSG00000240524, AC087392.5,
RNU1-134P, HERPUD2-AS1, HCFC2, SMIM23, ENSG00000237879, PTTG1IP, ENSG00000260131, RPS27P22, BOK, ENSG00000236153, CSNK1G3, ENSG00000254063, MTND4LP1, RNU4ATAC, RPS12P28, NIM1K, SPAST, MLF2, ADAMTS3, PAM, AP000781.1, MUC3A, G2E3, AC073957.1, DCPH1,
MIR3122, NEK11, MTCH2, RPL19, ENSG00000240163, NMUR1, LINC02798, ENSG00000280530, DRC2, DHRS7B, PRKAR2B, ACBD5, H2AC8, LUM, NCKAP1, EVC, RUFY1, AL162258.2, TK1, AC006076.1, ZNF516-AS1, AC010719.1, LRRC36, AC083806.3, PAMR1,
TDG, KCNT1, CDKAL1, RPL19P8, SLC35B4, ENSG00000257336, LOC646548, RNF43, ENSG00000234784, TNK1, AC018809.2, CFAP20DC, PWWP3A, PSAT1, C17orf114, EED, CLDN15, DENND6A-DT, SPIN1, ID2, RINL, ROR1, ENSG00000237550, ENSG00000264527, SNRNP40,
TMEM140, NEU4, RNU6-925P, GGT5, ESR2, LRP2BP, SMIM12, TUBB2B, ENSG00000176659, TMEM230, GLUL, LINC02907, ENSG00000280212, ENSG00000271784, UCN2, FBL, TMEM277P, AC093025.1, RNY4P23, SPRED3, MIR3155B, ENSG00000279384, ENSG00000278283, AGBL3, SNORD84,
AC122710.1, LEO1, DBI, LOC100996437, SUMO1, CLEC4G, AMPH, ETHE1, RFTN1, UBQLN4, TECPR2, FGFRL1, FGF23, ZNF791, WDR36, SALL4, TRIM44, RNU6-550P, RNU6-268P, SEC63P2, ENSG00000188828, MTMR10, ENSG00000235141, KIF3C, ADAMTS9,
PALMD, MTND3P21, H2BC17, PROC, GPATCH2, AL121890.4, LOC124903387, KHDRBS1, PDLIM1, TUBA4A, LINC01179, MAGI2-AS3, LOC124900792, LINC01111, PSMD9, KSR1, CYP3A7, WWTR1, NPM1, LOC105376219, CRYBA4, NPR1, TRIM13, ENSG00000224640, ST3GAL4,
AL162231.2, ZNF653, ENSG00000269749, CPNE7, ENSG00000280032, AC021594.1, TEX52, APC2, ENSG00000283208, FAAP24, RNLS, AC242988.1, CFI, PTPN22, AC113189.1, AC020978.3, ENSG00000259367, LMO1, ATP6V1E2, ZNF225-AS1, STAM2, MRPS16P3, MRM3, KRT18P13, PSMA7,
ZNF558, SNORD96A, TBC1D5, CALB1, RNF125, CREB5, ENSG00000206828, AL136164.4, TASOR2, NSUN5, ENSG00000260290, PNMT, SNORA31, G3BP2, RUNDC1, SLC16A3, AC011462.3, ENSG00000213430, TRIM26, MPHOSPH10, OPALIN, ENSG00000259440, IFT70A, ENSG00000223799, ENSG00000232568,
LINC01364, CKS1B, ENSG00000279885, KCNK6, ANKRD55-AS1, ENSG00000269082, GINM1, VBP1, ENSG00000226386, ENSG00000276233, LINC02563, RN7SKP261, CCBE1, OR2A25, FARSA, ENSG00000255457, ARNT2, ZNF222, RNA5SP38, KCNS1, ENSG00000283151, SLC44A1, AL591167.1, SLC29A1, ZSCAN23,
FAM149B1, RPL5P7, C1orf174, ENSG00000197099, RN7SL306P, NTF4, ENSG00000265799, ZNF674-AS1, PICART1, ZXDA, LINC01641, LSP1, UFSP1, ENSG00000278678, RNMT, GALNT3, ATG12, TIAL1, TMEM45B, PDK1P2, DERL2, MED27, CLMP, EPS15, ASPG,
AC068987.2, DIAPH1, COX14, ENSG00000252296, LDLRAP1, ENSG00000251276, SRD5A3-AS1, LINC01342, AL590133.1, PRDX3, POLE3, ENSG00000196433, TRAV26-2, MT-TF, B4GALT5, SLC39A13, AC090559.2, RNU6-120P, ENSG00000186076, ENSG00000224614, LMTK2, ENSG00000233111, ENSG00000248621, PATL1-DT, RANBP3,
ZBTB11, SNORA7A, GIPC2, CXorf49C, LRIG1, AC106874.1, INO80B, PATE2, CYP4F3, FGF12-AS1, AC018730.1, TCEAL3, ENSG00000280362, AL008721.2, DONSON, AC068205.1, NUDT16, RPS10P27, EHD2, GPR108, IGHV3-79, COPA, ZNF45, RAP2C, TTC5,
TXLNB, ENSG00000279591, AC023442.3, ENSG00000226211, RNU6-592P, CEBPD, ENSG00000253912, SLC35A2, POGLUT2, HSBP1L1, GABRB2, FRG1HP, SNX16, RAB5B, R3HDM4, AC016738.1, ARC, LINC03099, SIK3, WDTC1, LINC00635, AC242842.1, GS1-24F4.2, ABCB9, EPHX3,
MTCL2, PSD2-AS1, TBX3, ENSG00000220378, ENSG00000250048, Z94721.1, ZNF217, AC026401.3, GGPS1, EMX2OS, ENSG00000264070, SLC35A3, PSAPL1, MAGT1, RNF44, HTR3D, CDKN2B-AS1, LINC00886, DCPS, ATP13A4, AC009108.2, SUPT7L, NSUN4, TNFRSF17, ERCC6L,
AC011700.1, WDR90, PPAT, PDE2A, RRP9, EDIL3-DT, PSG8-AS1, LMCD1, ENSG00000280302, ENSG00000270673, NTM-AS3, GOSR2, DUSP19, ZNF449, DELEC1, ENSG00000225416, NKIRAS1, LINC01348, SNAP47, MEF2D, RN7SL36P, ENSG00000259232, ENSG00000259066, SYF2, RRH,
RNU7-41P, FAM171A2, NBEAP2, KRT78, AC120114.2, FLJ13224, TRPC6P5, LOC101927468, FRZB, ENSG00000281472, AL008726.1, LOC100422497, KLHL20, UBR7, ENSG00000229161, EME1, DPH7, FAM43B, TSPAN17, ENSG00000259347, AC073957.2, ENSG00000257818, GREB1, ENSG00000280022, CNGA4,
ENSG00000249539, ZDHHC11, EXT2, PTCHD3, NRAS, AL121944.1, SACK1G, ARF3, LAMB4, DUSP1, HOXB7, AGK, MS4A1, HOXA6, USP10, TLE4, ARL11, RNU6-178P, TSPAN6, FRA10AC1, PRR22, CT75, LCE1C, CYP2D6, LOC100422493,
C11orf98, ADAM2, MEMO1P5, SNHG21, KRT16P6, HIRIP3, AC004551.1, AC034245.1, NT5DC1P2, KANSL1L, SYTL3, WDR4, GATAD2B, KNOP1, FAM90A10P, AC026353.1, AC073842.2, KCNIP4, HSD11B1L, CDK10, WHAMM, PAPPA2, SNRPE, RANBP9, LURAP1L,
KDM3A, RNF217-AS1, LDAF1, LINC01854, ENSG00000254482, ERMAP, AF129408.1, RPL23, VSTM2A, SMIM7, PPP1R42, DOLPP1, ZYG11B, FAM47E-STBD1, PPP1R16A, SLC16A5, CCL3, ACYP2, ASB16-AS1, AL136131.2, CPNE9, LINC02733, RPS16, ACTR1B, THSD4,
TSR1, ENSG00000225660, LOC100130801, PPM1F, AL590714.1, AC025283.2, USP17L24, RAG2, SNX1, CCDC190, CKS2, ENSG00000254114, NUDCD3, SCRN3, ATAD3A, MESTIT1, FSHB, FAM225A, TMEM109, VPS51P18, WRAP53, AMBRA1, MRPL53, LOC124904890, ALOX12,
NDUFB11, ARL14EP, GADL1, AL359921.2, AC090510.2, ENSG00000280357, FIRRM, CENPW, AC092941.1, HPN, DSPP, KCNJ10, MIR4476, CLECL1P, CHRM4, ACKR5, ENSG00000236542, ENSG00000279253, CPNE8, ELP5, ZKSCAN7, CCL28, LAX1, LRRN1, AC064801.1,
ENSG00000254363, ENSG00000258357, NME9, ZNF638, RNU6-190P, AL118522.1, SNORD67, DAPP1, ZNF232, AC011586.1, HAS3, LAMP3, PPP1CB, AC015909.4, NFYC, C17orf75, ATG13, PABPN1, AC012456.2, NAV2, PARP1, PLAC9P1, AC004775.1, AGO2, RCVRN,
ACRBP, LZIC, ZNF224, AC105935.1, RASSF5, CRAMP1, NTRK2, SMUG1, AC010680.1, MIR365A, ZNF8, POGK, TTC23L-AS1, AC012409.1, RAI1, ENSG00000260174, ENSG00000251003, BAMBI, AC068134.2, ST6GALNAC6-1, ENSG00000270513, PAXBP1-AS1, TXNL1, AC099520.2, PNLIPRP3,
ENSG00000279255, LINC01864, SEC23A-AS1, MCUB, CCSER1, ENSG00000234925, ENSG00000267140, RORA, MIR4451, ENSG00000159239, AEN, MRPS23, NRG1-IT3, AC062015.1, ADISSP, U47924.1, C4BPB, PRKAG3, DECR1, ZIC2, XRCC4, AL137026.1, GNG11, TBCB, ZNF429,
FXYD2, AC239803.1, SCAMP1-AS1, ZNF875, KLK6, LINC02693, SLC36A3, EYA2, POLR3D, ENSG00000271380, MIR205HG, ZNF649-AS1, ENSG00000219368, IKBKE, ENSG00000275646, SLC7A1, NCOA1, AL356652.1, ARL2-SNX15, MIR7154, ZNF623, PDPK2P, AP001172.2, RN7SL26P, ENSG00000258325,
CMTM6, ENSG00000226767, ZNF428, ENSG00000228232, TEX29, CLEC3B, MLXIP, AC025465.4, MIR6779, LOC124902280, AMIGO1, NEK8, AIF1L, CMC4, ANXA8, RN7SL737P, SDE2, ENSG00000226193, ENSG00000261864, ENSG00000256206, UBTD2, ENSG00000226200, RNA5SP363, LASP1, AC027688.1,
DCTN4, RPL4P4, SZRD1, KREMEN2, TRAV41, CROCCP3, RCBTB1, GPD1, AL583804.1, HACD1, JUN, AC097372.1, RNU6-559P, RNU6-71P, TBL3, PFKM, NIBAN1, EEA1, RCAN1, ICAM3, DIP2B, ENSG00000225813, IGKC, ENSG00000224260, ZBBX,
ALG10, CCNO, C1QTNF6, RN7SL657P, ITGB1BP2, ENSG00000279471, SEC24B, OSBPL11, COX4I1, UPF2, MSGN1, MYO1A, ENSG00000250909, ENSG00000259905, MIR449C, ZMYM6, ABHD2, ALDH1A3, BEND3, AC004918.1, LOC101928796, SNORA70I, AC010969.2, SNORA5A, TRAJ51,
LOC124900444, LRRC56, C7orf57, SRGAP3-AS2, C3orf38, ARMC5, ZNF669, ENSG00000258569, ASIC5, JADE1, C3orf36, SCNN1A, LSM14B, LOC100506274, AL354892.1, R3HDM2-DT, DPH6-DT, SMARCC2, ENSG00000228510, LINC01844, WDR45B, ENSG00000250634, AC233728.1, ENSG00000274173, MYO10,
KHSRP, MIR4514, PTPRE, DST, LINC02280, MRPS11, ENSG00000228958, FRG1JP, DOC2B, SIPA1L1, ENSG00000280649, ENSG00000270402, SEL1L2, OR10G8, SLC12A4, IL1R2, AC084024.3, PSMD6-AS1, ENSG00000248711, TPD52L2, TM4SF1-AS1, TRPV6, FGF13, COMMD8, TEX35,
CTBP2, ENSG00000249301, PIK3R1, ENSG00000283186, BICD2, ENSG00000250850, ENSG00000277670, ENSG00000272523, ZBED5-AS1, ENSG00000267452, AL049597.2, LAMC3, LINC03234, EPCAM, RNASE7, SPEG, PGAP4, CLCN3, ENSG00000270954, VAV1, ENSG00000277035, MAGEA4, RHBG, ZNF250, LOC105369306,
TBX15, GSDMA, ZC3H14, ACVR1C, ANKIB1, RILPL2, BEST3, ZNF728, ARL1, ZNF808, MRFAP1L2, ENSG00000272662, SNCB, AC023509.3, GRIN1, ENSG00000266929, AC091062.1, RPL35AP, DENND5A, MIR6835, ZEB2, SOWAHB, LOC105379350, CCER1, CACTIN-AS1,
ENSG00000270084, TSPAN1, ADPGK, RPRD2, JAZF1, NR4A1, PRDM16, KCNK13, SLC7A7, CLSTN1, PEX3, FBXO2, ENSG00000268400, SLC67A2, GYG1, C19orf73, DRC7, AC008750.5, RAB39A, NEBL, NECAP1P2, RPL26P11, LY6D, SERPINA2, MAB21L4,
BRIP1, MIR770, PRKG1, CNN3, PRKACG, SLC26A8, CHP1, LPGAT1, LINC02128, MSI1, BBS10, ENSG00000234703, ZDHHC9, DUSP10, NDUFA8, ATOH7, ZNF571-AS1, ZGLP1, ABCA6, EBP, ENSG00000244076, PRSS55, METTL6, ENSG00000229840, RN7SL278P,
UQCC2, MTRES1, RCHY1, CLEC5A, LOC124905176, CEP19, MMP7, RN7SL188P, ZBTB7A, SPACA3, DBT, IRX3, GPHB5, PXMP2, ENSG00000225931, ZRSR2, MIR7973-1, RASGRP1, TMEM129, NFASC, AC005332.1, CCT5, H3C10, ENSG00000238279, ENSG00000283201,
ENSG00000229204, SNORA24, RBM47, HEATR4, ROM1, RNU6ATAC31P, AC009812.1, AC027801.1, PKIG, MIR6859-1, ENSG00000230118, ENSG00000280381, RSBN1, COX6CP13, MARVELD2, CAAP1, EPOR, TRMT61A, DCLRE1A, PGM2, MEPCE, IGDCC4, ENSG00000282827, ZNF316, GALE,
LOC124900414, MKLN1-AS, KIF13B, ST20, SCRN1, UBTFL7, TRIM61, ENSG00000239763, LINC00513, AC009309.1, RAP1B, BMPR1AP1, ENSG00000277217, RPS8, RNU6-118P, NPFFR2, NPL, PEX6, ENSG00000258993, RN7SKP161, LOC101929269, ANO2, NUP133, ENSG00000256100, IFI35,
FKBP14, MAMSTR, KLHDC7B, AC087627.1, KLF2, LRATD1, IP6K1, SH2D7, HEMK1, TIMP2, SH2D3A, RIMS1, ENSG00000215388, CACNG5, UBN1, PPP2R1A, LOC107985433, ENSG00000218300, ZMPSTE24, SPINT2, CSGALNACT1, SLC25A4, LINC02642, MED23, ENSG00000251477
